Organism: Rattus norvegicus
Source: Rat Genome Database disease ontology annotations
Evidence codes: ISO sequence orthology

Genes annotated directly (4):
- Znf408 (zinc finger protein 408): ISO from ClinVar PMID:23716654
- Fzd4 (frizzled class receptor 4): ISO from CTD; ISO from OMIM; ISO PMID:12172548; 1 more
- Lrp5 (LDL receptor related protein 5): ISO from CTD; ISO from ClinVar PMID:11719191
- Prss23 (serine protease 23): ISO from ClinVar PMID:28492532

Disease: exudative vitreoretinopathy 1
An exudative vitreoretinopathy that has material basis in heterozygous mutation in the FZD4 gene on chromosome 11q14.2.
Identifier: DOID:0111412
Synonyms: Criswick-Schepens syndrome; EVR1; familial exudative vitreoretinopathy, autosomal dominant; FEVR, autosomal dominant; FZD4-RELATED DISORDERS
Parent terms: is a exudative vitreoretinopathy; is a autosomal dominant disease
